Organism: Drosophila melanogaster
Source: Gene Ontology annotations
Aspect: biological process
Evidence codes: IBA biological aspect of ancestor; IEP expression pattern; IGI genetic interaction; IMP mutant phenotype

Genes annotated directly (5):
- ClC-c (Chloride channel-c): involved in, IEP PMID:25228763; IBA
- CG4928 (uncharacterized protein): involved in, IMP PMID:33163493
- Eglp2 (Entomoglyceroporin 2): involved in, IEP PMID:15800049
- Eglp4 (Entomoglyceroporin 4): involved in, IEP PMID:15800049
- Nhe2 (Na[+]/H[+] hydrogen exchanger 2): involved in, IGI with CG10939 PMID:31364377

Further genes annotated to more specific terms (22):
- Amnionless (amnionless)
- Cdc42 (Cell division cycle 42)
- CG10226 (uncharacterized protein)
- CG30344 (uncharacterized protein)
- CG8028 (uncharacterized protein)
- ClC-a (Chloride channel-a)
- Cubn (Cubilin)
- Cubn2 (Cubilin 2)
- Drip (drip)
- kirre (kin of irre)
- Mdr49 (Multi drug resistance 49)
- Mdr50 (Multi drug resistance 50)
- Mdr65 (Multi drug resistance 65)
- Mec2 (Mec2)
- MRP (Multidrug-Resistance like Protein 1)
- Nha1 (Na[+]/H[+] hydrogen antiporter 1)
- Nha2 (Na[+]/H[+] hydrogen antiporter 2)
- Oatp58Db (Organic anion transporting polypeptide 58Db)
- Oatp58Dc (Organic anion transporting polypeptide 58Dc)
- Rac1 (Rac1)
- sns (sticks and stones)
- ZnT63C (Zinc transporter 63C)

GO term: renal system process
An organ system process carried out by any of the organs or tissues of the renal system. The renal system maintains fluid balance, and contributes to electrolyte balance, acid/base balance, and disposal of nitrogenous waste products. In humans, the renal system comprises a pair of kidneys, a pair of ureters, urinary bladder, urethra, sphincter muscle and associated blood vessels; in other species, the renal system may comprise related structures (e.g., nephrocytes and malpighian tubules in Drosophila).
Identifier: GO:0003014
Synonyms: excretory system process
Parent terms: is a system process
Child terms with annotated genes: renal water homeostasis (2); renal sodium ion transport (2); renal water transport (1); renal absorption (3); renal filtration (7); renal tubular secretion (10)
